Gene set: seminal
Species: Homo sapiens
Database: Harmonizome dataset GeneRIF Biological Term Annotations
Set type: biological term
Association: gene-biological term associations from literature-supported statements describing functions of genes
Measurement: association by literature curation

Genes (112):
A2M ACE ACP3 ACP6 ACR ADCYAP1 ADM AGT ALB ALOX15 AZGP1 BAX BCL2 BSPH1 CAMP CD209 CGA CPE CREM CRISP1 CRISP3 CTNNB1 CTSB CTSL CTSS
CX3CL1 CXCL1 CXCL8 CYP19A1 CYP4F8 DKK3 DRD1 DRD2 EGFR ELANE EPO EPPIN ERG F3 FASLG FGF2 FN1 FSHR FUT5 GHRL GPX3 GSTA1 GSTM1 HCRTR1 HCRTR2
HEXA HLA-G HMOX1 HMOX2 HSD17B11 ID2 IFNL3 IGF1 IGF1R IL10 IL6 INHBA INHBB INS KLK14 KLK2 KLK3 LEP LPAR1 LPAR2 LPAR3 LTF MAPK1 MAPK3 MAPT
MIF MIR141 MIR429 MIR7-1 MMP2 MMP7 MMP9 MSMB MUC6 MYCN NGF NOS1 NOS3 NPC2 NPPC NT5E NTRK1 ORM1 PAEP PAX2 PGC PIP PLTP PON1 PTGER4
PTGES PTGS2 RETN SELENOP SEMG1 SEMG2 TFPI TGFB1 TGFB2 TGFB3 TNF VDR
